Organism: Mus musculus
Source: Alliance of Genome Resources disease annotations
Evidence codes: IEA electronic annotation

Associated genes (3):
- Lmna (lamin A): implicated via orthology, IEA based on LMNA (Hsa), LamC (Dme)
- Lmnb1 (lamin B1): implicated via orthology, IEA based on LamC (Dme)
- Lmnb2 (lamin B2): implicated via orthology, IEA based on LamC (Dme)

Disease: familial partial lipodystrophy type 2
A familial partial lipodystrophy characterized by autosomal dominant inheritance of loss of subcutaneous fat from the limbs and trunk that has material basis in mutation in the LMNA gene on chromosome 1q21.
Identifier: DOID:0070202
Synonyms: Dunnigan syndrome; familial lipodystrophy of limbs and lower trunk; familial partial lipodystrophy Dunnigan type; FPLD2; partial lipodystrophy, Dunnigan
Parent terms: is a familial partial lipodystrophy; is a autosomal dominant disease; is a Laminopathies
